microRNA set: lysosomal membrane (GO:0005765)
Species: Rattus norvegicus
Database: miEAA, GO Annotations indirect mature

microRNAs (3):
rno-miR-1-3p, rno-miR-17-5p, rno-miR-30a-5p
